Organism: Homo sapiens
Source: MSigDB 2026.2.Hs, GO biological process

Members (6):
- ATCAY (ATCAY kinesin light chain interacting caytaxin)
- ATP2B4 (ATPase plasma membrane Ca2+ transporting 4)
- BCKDK (branched chain keto acid dehydrogenase kinase)
- DAOA (D-amino acid oxidase activator)
- GLS (glutaminase)
- MIR21 (microRNA 21)

Set: GOBP_NEGATIVE_REGULATION_OF_AMINO_ACID_METABOLIC_PROCESS
negative regulation of amino acid metabolic process
Exact source: GO:0045763
